Organism: Candida albicans SC5314
Source: Gene Ontology annotations
Aspect: biological process
Evidence codes: IBA biological aspect of ancestor

Genes annotated directly (2):
- CAALFM_C111160CA (ubiquitin-related modifier): involved in, IBA
- UBA4 (Uba4p): involved in, IBA

GO term: protein urmylation
Covalent attachment of the ubiquitin-like protein URM1 to another protein.
Identifier: GO:0032447
Parent terms: is a protein modification by small protein conjugation
